# negative regulation of ornithine catabolic process

Organism: Mus musculus
Source: Gene Ontology annotations
Aspect: biological process
Evidence codes: ISO sequence orthology

Any process that stops, prevents or reduces the frequency, rate or extent of ornithine catabolic process.

Genes annotated directly (1):
- Oaz1 (ornithine decarboxylase antizyme 1): involved in, ISO

Identifier: GO:1903267
Synonyms: down regulation of ornithine breakdown; down regulation of ornithine catabolic process; down regulation of ornithine catabolism; down regulation of ornithine degradation; down-regulation of ornithine breakdown; down-regulation of ornithine catabolic process
Parent terms: is a negative regulation of catabolic process; is a negative regulation of amino acid metabolic process; is a negative regulation of small molecule metabolic process; is a regulation of ornithine catabolic process
Regulates: negatively regulates L-ornithine catabolic process
